Organism: Rattus norvegicus
Source: Gene Ontology annotations
Aspect: molecular function
Evidence codes: EXP inferred from experiment; IBA biological aspect of ancestor; IDA direct assay; IEA electronic annotation; IMP mutant phenotype; ISO sequence orthology; ISS sequence or structural similarity

Genes annotated directly (8):
- Ctsc (cathepsin C): enables, EXP PMID:1740150; IEA; ISO
- Dpp3 (dipeptidylpeptidase 3): enables, IEA; IBA; ISO
- Dpp3l1 (dipeptidylpeptidase 3 like 1): enables, IEA
- Dpp4 (dipeptidylpeptidase 4): enables, IDA PMID:10931192; IDA PMID:17415460; IMP PMID:9210490; IEA; 3 more
- Dpp7 (dipeptidylpeptidase 7): enables, IDA PMID:11173530; IEA; ISO
- Dpp8 (dipeptidylpeptidase 8): enables, IEA; ISO
- Dpp9 (dipeptidyl peptidase 9): enables, IEA; IBA; ISO
- Fap (fibroblast activation protein, alpha): enables, IEA; ISO

Shown not to apply (2):
- Dpp10 (dipeptidyl peptidase like 10): enables, ISO
- Dpp6 (dipeptidyl peptidase like 6): enables, ISS; ISO

GO term: dipeptidyl-peptidase activity
Catalysis of the hydrolysis of N-terminal dipeptides from a polypeptide chain.
Identifier: GO:0008239
Parent terms: is a exopeptidase activity
